PFOCR Pathways 2023
Organism: Homo sapiens
Source: Enrichr
Each entry lists genes read from a pathway figure of a published paper.

## PMC6668984 F6
Genes: SRC, PRKCD, STAT1, AKT1, ARRB2, RAE1, NFKB1, RAF1

## PMC7426728 F1
Genes: GSK3B, APC, WIF1, LRP6, LRP5, SFRP1, DKK3

## PMC3882141 F1
Genes: RHEB, PTEN, TSC2, TSC1, PDK1, MTOR, PDK2

## PMC6928143 F4
Genes: EIF4B, PPIA, RHEB, RPS6, ERG, RHO, TSC2, RICTOR

## PMC7956553 F4
Genes: GSK3B, CCND2, WNT3A, WNT5A, LRP6, LRP5

## PMC6939687 F2
Genes: SOX2, NAMPT, NRARP, CP, HIF1A

## PMC7408754 F2
Genes: CD4, CCL4, CCL3, CXCL2, CCL2

## PMC7646947 F1
Genes: STAT3, MAK, IL6R, IGF1, MTOR, IGF1R

## PMC7610305 F1
Genes: PCNA, EPCAM, ASPH, MYC, HEYL, CD44, RBPJ

## PMC7291251 F1
Genes: RHEB, TBC1D7, MLST8, TSC2, ULK1, TSC1, DEPTOR, MTOR

## PMC7184931 F2
Genes: TH, APC, ID1, AHR, MTOR

## PMC7405402 F2
Genes: ACE2, GAL, NPS, PPIA, TMPRSS2, PRAME

## PMC6039250 F2
Genes: GSK3A, KEAP1, CUL3, CUL1, RBX1-PS, RBX1, SKP1

## PMC7267004 F1
Genes: BCR, CD86, IL10, CD80, TLR9, CD28, CD22

## PMC7139730 F1
Genes: APAF1, RIPK3, TRADD, FADD, TNF, MLKL, ATG12

## PMC7692384 F10
Genes: RHEB, PLP2, NF1, TSC2, GRB2, PDK1, MTOR

## PMC6600269 F1
Genes: RHEB, BAD, BCL2, PTEN, TSC2, TSC1, RICTOR, PDK1

## PMC7065707 F4
Genes: RBL1, SOX2, CCNE2, CCND1, HES1

## PMC7602998 F1
Genes: IL1B, MYD88, FPR1, MBP, MMP9, NOX1

## PMC7699880 F2
Genes: POMC, ARC, MC4R, LEPR, SIM1

## PMC7218496 F9
Genes: ACAN, MMP13, COL2A1, COL1A1, COL10A1, SOX9, RUNX2

## PMC7523953 F4
Genes: ACLY, UGDH, RER1, HP, MAEL, GP2, MDH1

## PMC7198545 F8
Genes: MAVS, TRAF3IP3, TBK1, IRF3, TRAF3

## PMC7771963 F1
Genes: INPP5E, PI3, OCRL, PTEN, FIG4, PI4K2A

## PMC5133788 F10
Genes: JUN, BAD, BAX, TRAF2, BID, ATF4

## PMC7004076 F4
Genes: FGF10, RARA, MTOR, C2, FGFR2, TLR3

## PMC7583949 F2
Genes: IL10, CCL4, NRG1, TNF, CD14

## PMC5762868 F1
Genes: ALDH1L2, MTHFD2, SHMT2, AMT, MTHFD1L, MTHFD1

## PMC7736605 F1
Genes: CD86, CD4, TH, CD80, CD28, CTLA4

## PMC7929421 F2
Genes: JUN, XBP1, BCL2, TRAF2, ATF6, EIF2A, ATF4

## PMC7226356 F1
Genes: BCL2, BAX, TNF, BID, MCL1

## PMC8015775 F11
Genes: BLK, BCR, BANK1, SYK, FAS, TRAF6, FADD, BID

## PMC7281956 F10
Genes: TRPM2, PARG, CXCL8, IL6, CXCL1, SQSTM1

## PMC7940537 F1
Genes: KHK, EIF4E, HIF1A, DEPTOR, MTOR

## PMC4259288 F4
Genes: SMAD3, MAX, GSK3B, SMAD4, SIN3A, CDK2, NRG1, ATR

## PMC7571161 F4
Genes: ACE2, MAVS, STAT2, IRF3, IRF9, TYK2, IFNAR2, TLR3

## PMC3829196 F2
Genes: APAF1, FAS, PERP, BAX, ATM, ATR

## PMC7204509 F4
Genes: G6PD, MAL, G6PDX, LTA, CIT, HPX

## PMC6235178 F1
Genes: LATS2, LATS1, TAFAZZIN, MST1, SAV1

## PMC4493903 F1
Genes: ID1, STAT3, LIF, LIFR, MDM2

